Organism: Candidozyma auris
Source: Gene Ontology annotations
Aspect: biological process
Evidence codes: IEA electronic annotation

Genes annotated directly (3):
- B9J08_000810: acts upstream of or within, IEA
- CJI97_000811: acts upstream of or within, IEA
- CJI97_002484: acts upstream of or within, IEA

Further genes annotated to more specific terms (1):
B9J08_000067

GO term: regulation of actin filament polymerization
Any process that modulates the frequency, rate or extent of the assembly of actin filaments by the addition of actin monomers to a filament.
Identifier: GO:0030833
Synonyms: regulation of actin polymerization
Parent terms: is a regulation of actin polymerization or depolymerization; is a regulation of protein polymerization
Regulates: regulates actin filament polymerization
Child terms with annotated genes: negative regulation of actin filament polymerization (1)
